# Calcium channel complex

Organism: Homo sapiens
Source: Enrichr library Jensen COMPARTMENTS
Set type: proteins located in a subcellular compartment
Resource: http://compartments.jensenlab.org/

Genes (56):
TRPC5, TRPC4, PKD1L1, CACNA1I, CACNA2D4, HERPUD1, CATSPERD, ASPH, CACNA1B, CACNA1C, CACNA1D, MCUB, CASQ2, MICU2, AKAP6, CACNG7, SMDT1, HSPA2, CACNA2D2, CACNG4, CATSPERG, CACNG3, CATSPER4, CAMK2D, CACNG1,
CATSPER3, CACNG6, CACNB2, CACNA1F, PKD2L1, PTPA, CACNA2D1, ATP2A1, CACNG2, CACNG8, CATSPER2, CATSPER1, RYR1, CACNA1S, CACNA1G, CACNA1E, CATSPERB, MCU, CACNA1H, CATSPERE, CACNB4, PDE4D, RYR2, PRKACA, CACNB3,
CACNA1A, MICU1, RYR3, CACNB1, CACNA2D3, FKBP1B
